# regulation of glycolytic process (GO:0006110)

Organism: Rattus norvegicus
Source: miEAA, GO Annotations indirect mature

microRNAs (8):
rno-miR-15b-5p, rno-miR-16-5p, rno-miR-195-5p, rno-miR-19b-3p, rno-miR-206-3p, rno-miR-214-3p, rno-miR-290, rno-miR-433-3p
